Organism: Homo sapiens
Source: Enrichr library lncHUB lncRNA Co-Expression
Set type: genes whose expression correlates most with the named gene across public RNA-seq samples
Resource: https://amp.pharm.mssm.edu/lnchub/

Genes (100):
TEX26, TUBB2A, SHISA4, DYNLT5, RGMA, DBX2, PCDHGA9, ZDHHC15, FEZ2, B3GLCT, PPP2R2B, ARHGEF6, IGSF11, MLC1, GNA12, TPST1, MT3, JAM2, SLC25A53, RAB28, BAALC, SMAD1, SDC3, PON2, DPYSL2,
RAB41, CERS1, LLGL1, GPR37L1, IQCJ-SCHIP1, LRRC34, GPM6B, TSC22D4, PCDHGB3, ADORA3, MAPK4, MTPN, CHI3L2, NR2E1, DTNA, FGF1, QKI, NDP, HEPACAM, GAP43, CORO2B, KLHDC8A, NRCAM, SLCO1C1, FAM187A,
ACYP2, NIM1K, PSRC1, GFAP, SLC6A9, SCHIP1, CTNNA2, PNPLA8, FEZ1, ANKUB1, LRRC55, CNN3, DCLK2, TUBB2B, GDF1, DNAAF19, SYT11, S100B, METRN, ASB3, TMEM231, RDX, DNAJC18, CSRP2, SRI,
PMP2, PSD2, SCRG1, EPCIP, ATP1B2, CLU, CTNND2, TREM2, DENND2A, FOXG1, TMIGD3, CFAP418, TUBA1A, DOCK7, POU3F4, FMN2, SLC1A3, POU3F2, SEPTIN7, BEND6, RFX4, HEPN1, FAM181A, GPATCH11, CCDC163

Gene set: BAALC-AS1
